# familial medullary thyroid carcinoma

Organism: Homo sapiens
Source: Rat Genome Database disease ontology annotations
Evidence codes: EXP inferred from experiment; IAGP association of genotype and phenotype; ISS sequence or structural similarity

A thyroid gland medullary carcinoma that has material basis in a mutation in the RET gene on chromosome 10. Familial MTC can also be caused by mutations in the NTRK1 gene located on 1q21-q22.

Genes annotated directly (4):
- NTRK1 (neurotrophic receptor tyrosine kinase 1): EXP from CTD; IAGP from ClinVar PMID:10330344; IAGP from ClinVar PMID:25741868; 1 more
- ESR2 (estrogen receptor 2): IAGP from ClinVar PMID:25741868
- RET (ret proto-oncogene): EXP from CTD PMID:12864791; IAGP from ClinVar; IAGP from OMIM; 27 more
- PRLR (prolactin receptor): ISS from MouseDO

Identifier: DOID:0050547
Synonyms: familial medullary thyroid cancer; FMTC; MEN2A and FMTC; MTC; MTC1
Parent terms: is a multiple endocrine neoplasia type 2A; is a autosomal dominant disease; is a medullary thyroid carcinoma
